Pitt-Hopkins syndrome
Homo sapiens, Enrichr library Rare Diseases AutoRIF Gene Lists

Set type: genes associated with a disease
Resource: https://amp.pharm.mssm.edu/geneshot/

Genes (72):
- MBD5 (methyl-CpG binding domain protein 5)
- ATRX (ATRX chromatin remodeler)
- MCM4 (minichromosome maintenance complex component 4)
- MPG (N-methylpurine DNA glycosylase)
- PDC (phosducin)
- UBE3A (ubiquitin protein ligase E3A)
- RET (ret proto-oncogene)
- CASK (calcium/calmodulin dependent serine protein kinase)
- SETD1A (SET domain containing 1A, histone lysine methyltransferase)
- CNTN2 (contactin 2)
- SLC9A6 (solute carrier family 9 member A6)
- FLNA (filamin A)
- ADAR (adenosine deaminase RNA specific)
- NEUROG2 (neurogenin 2)
- CDKL5 (cyclin dependent kinase like 5)
- DKC1 (dyskerin pseudouridine synthase 1)
- DLG1 (discs large MAGUK scaffold protein 1)
- SMC1A (structural maintenance of chromosomes 1A)
- RPL10 (ribosomal protein L10)
- SPIB (Spi-B transcription factor)
- ZEB2 (zinc finger E-box binding homeobox 2)
- CHD6 (chromodomain helicase DNA binding protein 6)
- PLEKHG3 (pleckstrin homology and RhoGEF domain containing G3)
- SNRPN (small nuclear ribonucleoprotein polypeptide N)
- SNAI2 (snail family transcriptional repressor 2)
- BMP7 (bone morphogenetic protein 7)
- EMG1 (EMG1 N1-specific pseudouridine methyltransferase)
- NEUROG1 (neurogenin 1)
- KCNQ1 (potassium voltage-gated channel subfamily Q member 1)
- KCNB1 (potassium voltage-gated channel subfamily B member 1)
- NRXN3 (neurexin 3)
- FOXG1 (forkhead box G1)
- CNTN1 (contactin 1)
- CHRNA5 (cholinergic receptor nicotinic alpha 5 subunit)
- CUL4B (cullin 4B)
- NAV1 (neuron navigator 1)
- CREBBP (CREB binding lysine acetyltransferase)
- MBD2 (methyl-CpG binding domain protein 2)
- HDAC2 (histone deacetylase 2)
- EP300 (EP300 lysine acetyltransferase)
- IRF7 (interferon regulatory factor 7)
- GTF2I (general transcription factor IIi)
- EHMT1 (euchromatic histone lysine methyltransferase 1)
- ZIC1 (Zic family zinc finger 1)
- NSD1 (nuclear receptor binding SET domain protein 1)
- ASCL1 (achaete-scute family bHLH transcription factor 1)
- CA10 (carbonic anhydrase 10 (inactive))
- NRXN2 (neurexin 2)
- IRF8 (interferon regulatory factor 8)
- CNTNAP2 (contactin associated protein 2)
- CHRNA3 (cholinergic receptor nicotinic alpha 3 subunit)
- HERC2 (HECT and RLD domain containing E3 ubiquitin protein ligase 2)
- ADSL (adenylosuccinate lyase)
- MEF2C (myocyte enhancer factor 2C)
- CA1 (carbonic anhydrase 1)
- TCF7L2 (transcription factor 7 like 2)
- DLG4 (discs large MAGUK scaffold protein 4)
- ATR (ATR checkpoint kinase)
- LARP7 (La ribonucleoprotein 7, transcriptional regulator)
- NRXN1 (neurexin 1)
- EIF4A3 (eukaryotic translation initiation factor 4A3)
- LMNA (lamin A/C)
- GADD45G (growth arrest and DNA damage inducible gamma)
- NEUROD2 (neuronal differentiation 2)
- TCF4 (transcription factor 4)
- KANSL1 (KAT8 regulatory NSL complex subunit 1)
- MECP2 (methyl-CpG binding protein 2)
- STXBP1 (syntaxin binding protein 1)
- SCN10A (sodium voltage-gated channel alpha subunit 10)
- DELEC1 (deleted in esophageal cancer 1)
- MBD1 (methyl-CpG binding domain protein 1)
- CHRNB4 (cholinergic receptor nicotinic beta 4 subunit)
